Organism: Homo sapiens
Source: Enrichr library Rummagene kinases
Set type: gene sets mined from supplementary tables of open-access papers
Resource: https://rummagene.com/

Genes (86):
UBE3B, SLC30A9, DMD, PSMC5, B3GLCT, GGT1, SNTB1, SDR16C5, CNN3, DDRGK1, CLU, GSR, SCAMP2, SNX1, RPS3A, PTGR2, LIMA1, KIF13A, NUBPL, ISG15, ACOT8, AEBP1, SORT1, CTH, ELAVL1,
GGTLC3, CYP20A1, CD163, GSN, IKBKB, EXOG, PTBP3, ROR2, LRPAP1, ABCD3, PLEKHG3, MPI, CEP78, GGTLC2, KALRN, SIPA1L1, PPP2R1B, AMT, ADD3, PSMB3, SLC23A2, CD81, PLIN5, ACACA, PDE12,
MSRA, ITIH4, PIGT, MYOF, LAMP1, ARHGAP39, ZFYVE27, PSMB4, GNAZ, NAXE, GGT3P, MRPL2, ECHDC1, BCR, SFXN2, GGT2P, RAB27A, SLC39A7, COXFA4, ARHGEF2, SLC12A1, COPS5, SLC24A4, TUBGCP3, NBEA,
SEPTIN3, KLHL22, IFT122, MME, DCDC2, PSMB6, HLA-DRA, GCLM, GGTLC1, PRKACA, RSPH9

Gene list: PMC3507226-supp Bio.20121081 bio.20121081-ts1.pdf-10-PRKACB PRKACB
Study: PMC3507226
